# beta-carotene 15,15'-dioxygenase activity

Organism: Mus musculus
Source: Gene Ontology annotations
Aspect: molecular function
Evidence codes: IBA biological aspect of ancestor; IDA direct assay; IEA electronic annotation; IMP mutant phenotype; ISO sequence orthology; ISS sequence or structural similarity

Catalysis of the reaction: all-trans-beta-carotene + O2 = 2 all-trans-retinal.

Genes annotated directly (3):
- Bco1 (beta-carotene oxygenase 1): enables, IDA PMID:11092891; IDA (part of retinoid metabolic process) PMID:11418584; IMP PMID:15951442; IEA; 3 more
- Bco2 (beta-carotene oxygenase 2): enables, IBA
- Rpe65 (retinal pigment epithelium 65): enables, IBA

Identifier: GO:0003834
Parent terms: is a oxidoreductase activity, acting on single donors with incorporation of molecular oxygen, incorporation of two atoms of oxygen
